Isolicoflavonol
Homo sapiens, DSigDB

Evidence: PubChem bioassay activity

Targets (6):
- MLLT3 (MLLT3 super elongation complex subunit): AC50_uM 17.15 uM
- PAFAH1B3 (platelet activating factor acetylhydrolase 1b catalytic subunit 3)
- CASP3 (caspase 3)
- PLA2G7 (phospholipase A2 group VII)
- PPME1 (protein phosphatase methylesterase 1)
- GSK3A (glycogen synthase kinase 3 alpha): AC50_uM 9.402 uM
